Organism: Mus musculus
Source: Alliance of Genome Resources disease annotations
Evidence codes: IEA electronic annotation

Associated genes (3):
- Dnajc5 (DnaJ heat shock protein family (Hsp40) member C5): implicated via orthology, IEA based on Csp (Dme), DNAJC5 (Hsa)
- Dnajc5b (DnaJ heat shock protein family (Hsp40) member C5 beta): implicated via orthology, IEA based on Csp (Dme)
- Dnajc5g (DnaJ heat shock protein family (Hsp40) member C5 gamma): implicated via orthology, IEA based on Csp (Dme)

Disease: neuronal ceroid lipofuscinosis 4
A neuronal ceroid lipofuscinosis that is characterized by autosomal dominant inheritance, onset of symptoms (psychiatric manifestations, seizures, cerebellar ataxia, and cognitive decline) in adulthood and has material basis in heterozygous mutation in the DNAJC5 gene on chromosome 20q13.
Identifier: DOID:0110720
Synonyms: autosomal dominant neuronal ceroid lipofuscinosis 4B; autosomal dominant neuronal ceroid lipofuscinosis 4B (Kufs type); CEROID LIPOFUSCINOSIS, NEURONAL, 4 (KUFS TYPE); CLN4B; CLN4B disease; DNAJC5-RELATED DISORDER
Parent terms: is a autosomal dominant disease; is a neuronal ceroid lipofuscinosis
